Organism: Homo sapiens
Source: miEAA, HMDD precursor

microRNAs (3):
- hsa-mir-128-1
- hsa-mir-20a
- hsa-mir-28

microRNA set: Leukemia, T-Cell
